BMAL1:CLOCK,NPAS2 activates circadian gene expression
Homo sapiens, Harmonizome dataset Reactome Pathways 2024

Link: https://reactome.org/PathwayBrowser/#/R-HSA-1368108
Set type: pathway
Association: protein-pathway associations from curated pathways
Measurement: association by literature curation

Genes (27):
AVP BHLHE40 BHLHE41 BMAL1 BMAL2 CARM1 CHD9 CLOCK CREBBP DBP F7 HELZ2 KLF15 MED1 NAMPT NCOA1 NCOA2 NCOA6 NOCT NPAS2 PPARA RXRA SERPINE1 SMARCD3 TBL1X
TBL1XR1 TGS1
